Organism: Bos taurus
Source: Gene Ontology annotations
Aspect: cellular component
Evidence codes: IEA electronic annotation

Genes annotated directly (1):
- INSC (INSC spindle orientation adaptor protein): part of, IEA

GO term: raps-insc complex
Protein complex required for the asymmetric division of neuroblasts in Drosophila. Coordinates asymmetric localization of cell fate determinants with orientation of the mitotic spindle resulting in different daughter cells upon division. Localizes at the apical cortex of the neuroblast: Raps maintains, but does not initiate, Insc apically, while Insc segregates Raps asymmetrically. Complex appears to be conserved in mammals (composed of INSC and GPSM1 or GPSM2).
Identifier: GO:1990499
Synonyms: partner of inscuteable-inscuteable complex; Rapsynoid-Inscuteable complex
Parent terms: is a protein-containing complex; part of apical cortex
